regulation of adenylate cyclase activity
Mus musculus, Gene Ontology annotations

Any process that modulates the frequency, rate or extent of adenylate cyclase activity.

Identifier: GO:0045761
Synonyms: regulation of adenylyl cyclase activity
Parent terms: is a regulation of catalytic activity
Child terms with annotated genes: negative regulation of adenylate cyclase activity (8); positive regulation of adenylate cyclase activity (22)
Aspect: biological process
Evidence codes: IMP mutant phenotype

Genes annotated directly (1):
- Gng7 (guanine nucleotide binding protein (G protein), gamma 7): involved in, IMP PMID:12488442

Further genes annotated to more specific terms (29):
Orai1, Drd1, Gnal, Adcy4, Ghrhr, Nf1, Lhcgr, Hpca, Adgrv1, Adcy3, Adcy1, Akap5, Adcy7, Cacna1c, Akap9, Vipr2, Npr3, Gabbr1, Hrh3, Timp2, Calca, Adrb1, Acr, Stim1, Akap6,
Adcy2, Cacna1d, Palm, Adcyap1
